# PD242641

Organism: Homo sapiens
Source: Probes & Drugs

Targets (4):
- PDK2 (pyruvate dehydrogenase kinase 2): biochemical pActivity 5.58
- PDK3 (pyruvate dehydrogenase kinase 3): biochemical pActivity 5.58
- PDK4 (pyruvate dehydrogenase kinase 4): biochemical pActivity 5.58
- PDK1 (pyruvate dehydrogenase kinase 1): biochemical pActivity 5.58
